# decreased protein localization to kinetochore during mitotic prometaphase

Organism: Schizosaccharomyces pombe
Source: PomBase single-locus phenotype annotations

A cell phenotype observed in the vegetative growth phase of the life cycle in which the localization of a protein to the kinetochore of a chromosome is decreased during prometaphase of mitosis.

Genes whose perturbation gives this phenotype (3):
- mad2 (mitotic spindle checkpoint protein Mad2): mad2delta (deletion, microscopy) PMID:22660415
- mad3 (mitotic spindle checkpoint protein Mad3): mad3delta (deletion, microscopy) PMID:22660415
- spc7 (outer kinetochore KNL network protein, KNL-1 family member, blinkin, Spc7): spc7-12E (amino_acid_mutation, Not assayed or wild type, microscopy) PMID:22660415; spc7-23 (nucleotide_mutation, Not assayed or wild type, microscopy) PMID:22660415

Further genes annotated to more specific terms (3):
- bub3 (mitotic spindle checkpoint WD repeat protein Bub3)
- mph1 (dual-specificity protein kinase Mph1)
- bub1 (protein kinase Bub1)

Identifier: FYPO:0008165
Parent terms: is a decreased protein localization to kinetochore during mitotic M phase
Child terms with annotated genes: abolished protein localization to kinetochore during mitotic prometaphase (4)
